SUMO binding
Candida parapsilosis CDC317, Gene Ontology annotations

Binding to the small ubiquitin-like protein SUMO.

Identifier: GO:0032183
Parent terms: is a ubiquitin-like protein binding
Aspect: molecular function
Evidence codes: IEA electronic annotation

Genes annotated directly (1):
- CPAR2_212280 (polyubiquitin-binding protein): enables, IEA
